# MP:0008092 abnormal T-helper 2 cell differentiation

Organism: Mus musculus
Source: Enrichr library MGI Mammalian Phenotype 2017
Set type: genes associated with a phenotype

Genes (11):
- Batf (basic leucine zipper transcription factor, ATF-like)
- Bhlhe41 (basic helix-loop-helix family, member e41)
- Cish (cytokine inducible SH2-containing protein)
- Col10a1 (collagen, type X, alpha 1)
- Il13 (interleukin 13)
- Il17ra (interleukin 17 receptor A)
- Il4 (interleukin 4)
- Map4k3 (mitogen-activated protein kinase kinase kinase kinase 3)
- Stat6 (signal transducer and activator of transcription 6)
- Tslp (thymic stromal lymphopoietin)
- Zfp35 (zinc finger protein 35)
